# DDHD1

Organism: Homo sapiens
Source: miEAA, miRTarBase mature

microRNAs (33):
- hsa-miR-106b-5p
- hsa-miR-136-5p
- hsa-miR-17-5p
- hsa-miR-181b-5p
- hsa-miR-1825
- hsa-miR-192-5p
- hsa-miR-199a-5p
- hsa-miR-199b-5p
- hsa-miR-203b-3p
- hsa-miR-20a-5p
- hsa-miR-20b-5p
- hsa-miR-329-3p
- hsa-miR-3618
- hsa-miR-362-3p
- hsa-miR-3941
- hsa-miR-4302
- hsa-miR-4712-5p
- hsa-miR-519d-3p
- hsa-miR-548p
- hsa-miR-550b-3p
- hsa-miR-556-5p
- hsa-miR-5571-5p
- hsa-miR-570-3p
- hsa-miR-574-5p
- hsa-miR-603
- hsa-miR-627-3p
- hsa-miR-6867-5p
- hsa-miR-7151-5p
- hsa-miR-770-5p
- hsa-miR-888-3p
- hsa-miR-93-5p
- hsa-miR-934
- hsa-miR-99a-5p
